V5R.paap
Caenorhabditis elegans, Alliance of Genome Resources curated wild-type expression

post-embryonic cell of pedigree V5R.paap

Identifier: WBbt:0007466
Parent terms: is a post-embryonic cell

Genes expressed here (1):
- ztf-6 (Zinc finger protein ztf-6): (L2 larva Ce, in situ reporter) PMID:29301976; (L1 larva Ce, in situ reporter) PMID:29301976
